Organism: Homo sapiens
Source: Gene Ontology annotations
Aspect: molecular function
Evidence codes: IDA direct assay; IEA electronic annotation; ISS sequence or structural similarity

Genes annotated directly (10):
- PTGES (prostaglandin E synthase): enables, IDA PMID:18682561
- LANCL1: enables, IDA PMID:19528316
- PTGES2 (prostaglandin E synthase 2): enables, ISS
- GSTM3: enables, IDA PMID:8373352
- GSS: enables, IDA PMID:10369661
- GSTM4: enables, IDA PMID:8373352; IEA
- GSTM2: enables, IDA PMID:2034681; IDA PMID:8373352; IEA
- MMACHC (metabolism of cobalamin associated C): enables, IDA PMID:22642810
- MGST2: enables, IDA PMID:26066610
- GSTM1: enables, IDA PMID:8373352; IEA

GO term: glutathione binding
Binding to glutathione; a tripeptide composed of the three amino acids cysteine, glutamic acid and glycine.
Identifier: GO:0043295
Parent terms: is a anion binding; is a modified amino acid binding; is a oligopeptide binding; is a sulfur compound binding
